MP:0004142 abnormal muscle tone
Mus musculus, Enrichr library MGI Mammalian Phenotype 2017

Set type: genes associated with a phenotype

Genes (9):
Adra1d, Aspa, Dmd, Hcrt, Hcrtr2, Myoz1, Ndufs4, Runx3, Tardbp
